# autosomal dominant nonsyndromic deafness 36

Organism: Xenopus laevis
Source: Alliance of Genome Resources disease annotations
Evidence codes: IEA electronic annotation

An autosomal dominant nonsyndromic deafness that is characterized by postlingual onset with flat or gently downsloping audioprofiles and has material basis in mutation in the TMC1 gene on chromosome 9q21.

Associated genes (1):
- tmc1.L (transmembrane channel like 1 L homeolog): implicated via orthology, IEA based on TMC1 (Hsa)

Identifier: DOID:0110563
Synonyms: autosomal dominant deafness 36; autosomal dominant nonsyndromic hearing loss 36; DFNA36
Parent terms: is a autosomal dominant nonsyndromic deafness
